Factor: Gtf3c2 (general transcription factor IIIC, polypeptide 2, beta)
Species: Mus musculus
Database: ChIP-Atlas target genes
Method: ChIP-seq peaks within 1 kb of the transcription start site, averaged over public experiments; at most 1,000 genes are listed

Genes ranked by mean peak score (116):
- Smg9 (SMG9 nonsense mediated mRNA decay factor)
- Nans (N-acetylneuraminic acid synthase (sialic acid synthase))
- Mief2 (mitochondrial elongation factor 2)
- Ubxn1 (UBX domain protein 1)
- Tmed2 (transmembrane p24 trafficking protein 2)
- Tysnd1 (trypsin domain containing 1)
- Calm3 (calmodulin 3)
- Decr1 (2,4-dienoyl CoA reductase 1, mitochondrial)
- Mrpl54 (mitochondrial ribosomal protein L54)
- Apba3 (amyloid beta precursor protein binding family A member 3)
- Polr2e (polymerase (RNA) II (DNA directed) polypeptide E)
- Ino80b (INO80 complex subunit B)
- Xrcc2 (X-ray repair complementing 2)
- Smarcc2 (SWI/SNF related BAF chromatin remodeling complex subunit C2)
- Oas1g (2'-5' oligoadenylate synthetase 1G)
- Ndufs7 (NADH:ubiquinone oxidoreductase core subunit S7)
- Zfp583 (zinc finger protein 583)
- Cse1l (chromosome segregation 1 like)
- Pcbd2 (pterin 4 alpha carbinolamine dehydratase/dimerization cofactor of hepatocyte nuclear factor 1 alpha (TCF1) 2)
- Cfap418 (cilia and flagella associated protein 418)
- Rab11a (RAB11A, member RAS oncogene family)
- Rab3a (RAB3A, member RAS oncogene family)
- Tomm20 (translocase of outer mitochondrial membrane 20)
- Acp6 (acid phosphatase 6, lysophosphatidic)
- Atp6v1f (ATPase, H+ transporting, lysosomal V1 subunit F)
- Rrbp1 (ribosome binding protein 1)
- Ncoa3 (nuclear receptor coactivator 3)
- Agbl5 (ATP/GTP binding protein-like 5)
- Mis18bp1 (MIS18 binding protein 1)
- Rps19bp1 (ribosomal protein S19 binding protein 1)
- Rps19 (ribosomal protein S19)
- L3mbtl2 (L3MBTL2 polycomb repressive complex 1 subunit)
- Gpatch3 (G patch domain containing 3)
- Elovl2 (ELOVL fatty acid elongase 2)
- Plekha3 (pleckstrin homology domain containing A3)
- Morc1 (microrchidia 1)
- Pdcd6ip (programmed cell death 6 interacting protein)
- Oasl1 (2'-5' oligoadenylate synthetase-like 1)
- Cbx1 (chromobox 1)
- Zfat (zinc finger and AT hook domain containing)
- Dap (death-associated protein)
- Asmt (acetylserotonin O-methyltransferase)
- Polr3e (polymerase (RNA) III (DNA directed) polypeptide E)
- Dlgap5 (DLG associated protein 5)
- Knl1 (kinetochore scaffold 1)
- Dus3l (dihydrouridine synthase 3 like)
- Rnf125 (ring finger protein 125)
- Edrf1 (erythroid differentiation regulatory factor 1)
- Traf2 (TNF receptor-associated factor 2)
- Zc3h3 (zinc finger CCCH type containing 3)
- Ints8 (integrator complex subunit 8)
- B4gat1 (beta-1,4-glucuronyltransferase 1)
- Idh3a (isocitrate dehydrogenase 3 (NAD+) alpha)
- Fkbp5 (FK506 binding protein 5)
- Prune1 (prune exopolyphosphatase)
- Pxmp4 (peroxisomal membrane protein 4)
- Grid2 (glutamate receptor, ionotropic, delta 2)
- Frg2f1 (FSHD region gene 2 family member 1)
- Foxj3 (forkhead box J3)
- Rhof (ras homolog family member F (in filopodia))
- Nmnat3 (nicotinamide nucleotide adenylyltransferase 3)
- Zfp784 (zinc finger protein 784)
- Mynn (myoneurin)
- Ubp1 (upstream binding protein 1)
- Rps29 (ribosomal protein S29)
- Psmb3 (proteasome (prosome, macropain) subunit, beta type 3)
- Mllt6 (myeloid/lymphoid or mixed-lineage leukemia; translocated to, 6)
- Nr2c2ap (nuclear receptor 2C2-associated protein)
- Scmh1 (Scm polycomb group homolog 1)
- Cenps (centromere protein S)
- Zfp184 (zinc finger protein 184 (Kruppel-like))
- Fbxo31 (F-box protein 31)
- Ctnna3 (catenin alpha 3)
- Spryd7 (SPRY domain containing 7)
- Eif4e2 (eukaryotic translation initiation factor 4E member 2)
- Proser1 (proline and serine rich 1)
- Nhlrc3 (NHL repeat containing 3)
- Snx2 (sorting nexin 2)
- Chst12 (carbohydrate sulfotransferase 12)
- Lta4h (leukotriene A4 hydrolase)
- Hdgf (heparin binding growth factor)
- Ctnnb1 (catenin beta 1)
- Zscan21 (zinc finger and SCAN domain containing 21)
- Polg (polymerase (DNA directed), gamma)
- Ppp4r2 (protein phosphatase 4, regulatory subunit 2)
- Plxdc1 (plexin domain containing 1)
- Gpcpd1 (glycerophosphocholine phosphodiesterase 1)
- Rnase4 (ribonuclease, RNase A family 4)
- Gm5134 (predicted gene 5134)
- Ang (angiogenin, ribonuclease, RNase A family, 5)
- Gng8 (guanine nucleotide binding protein (G protein), gamma 8)
- Sacm1l (SAC1 suppressor of actin mutations 1-like (yeast))
- Zpr1 (ZPR1 zinc finger)
- Wbp4 (WW domain binding protein 4)
- Elf1 (E74 like ETS transcription factor 1)
- Ltn1 (listerin E3 ubiquitin protein ligase 1)
- Tia1 (cytotoxic granule-associated RNA binding protein 1)
- Or2i1 (olfactory receptor family 2 subfamily I member 1)
- Mettl26 (methyltransferase like 26)
- Ier2 (immediate early response 2)
- Gk5 (glycerol kinase 5)
- Prmt6 (protein arginine N-methyltransferase 6)
- Atf7 (activating transcription factor 7)
- Prorsd1 (prolyl-tRNA synthetase domain containing 1)
- BC107364 (cDNA sequence BC107364)
- Fmc1 (formation of mitochondrial complex V assembly factor 1)
- Ppp6r3 (protein phosphatase 6, regulatory subunit 3)
- Ddx19a (DEAD box helicase 19a)
- Asf1b (anti-silencing function 1B histone chaperone)
- Plekhg2 (pleckstrin homology and RhoGEF domain containing G2)
- Cntrl (centriolin)
- Coa8 (cytochrome c oxidase assembly factor 8)
- Bag5 (BCL2-associated athanogene 5)
- Hdac6 (histone deacetylase 6)
- Ciz1 (CDKN1A interacting zinc finger protein 1)
- H4c8 (H4 clustered histone 8)
